Organism: Homo sapiens
Source: Harmonizome dataset GO Molecular Function Annotations 2015
Set type: molecular function

Genes (8):
AP2A1, AP2A2, AP2B1, AP2M1, AP2S1, DAB2, LDLRAP1, PICALM

Set: endocytic adaptor activity
The binding activity of a molecule that brings together two or more protein molecules, or a protein and another macromolecule or complex as a key step in receptor mediated endocytosis. (Gene Ontology, GO_0098748)
Link: http://amigo.geneontology.org/amigo/term/GO:0098748
